hsa-miR-1302
Homo sapiens, DIANA-TarBase v9

Targets supported by PAR-CLIP (65):
- ADD1 (adducin 1)
- AFF4 (ALF transcription elongation factor 4)
- AHNAK (AHNAK nucleoprotein)
- ANO6 (anoctamin 6)
- ATP2B4 (ATPase plasma membrane Ca2+ transporting 4)
- BBX (BBX high mobility group box domain containing)
- BRWD1 (bromodomain and WD repeat domain containing 1)
- BTG2 (BTG anti-proliferation factor 2)
- CALM2 (calmodulin 2)
- CAPRIN1 (cell cycle associated protein 1)
- CBX5 (chromobox 5)
- CCDC141 (coiled-coil domain containing 141)
- CCNG1 (cyclin G1)
- CCNT1 (cyclin T1)
- CELF1 (CUGBP Elav-like family member 1)
- CHD2 (chromodomain helicase DNA binding protein 2)
- CHD9 (chromodomain helicase DNA binding protein 9)
- CHST15 (carbohydrate sulfotransferase 15)
- CKAP2 (cytoskeleton associated protein 2)
- CLTC (clathrin heavy chain)
- EPC1 (enhancer of polycomb 1)
- ETF1 (eukaryotic translation termination factor 1)
- FBXO41 (F-box protein 41)
- HNRNPC (heterogeneous nuclear ribonucleoprotein C)
- IKZF3 (IKAROS family zinc finger 3)
- KDM3B (lysine demethylase 3B)
- KDM5B (lysine demethylase 5B)
- KLF13 (KLF transcription factor 13)
- KLHL28 (kelch like family member 28)
- LSM11 (LSM11, U7 small nuclear RNA associated)
- MBNL1 (muscleblind like splicing regulator 1)
- MOB1A (MOB kinase activator 1A)
- MRFAP1 (Morf4 family associated protein 1)
- MTDH (metadherin)
- MXD1 (MAX dimerization protein 1)
- NUDT3 (nudix hydrolase 3)
- PAK2 (p21 (RAC1) activated kinase 2)
- PAN3 (poly(A) specific ribonuclease subunit PAN3)
- PJA2 (praja ring finger ubiquitin ligase 2)
- PLEKHB2 (pleckstrin homology domain containing B2)
- PPM1G (protein phosphatase, Mg2+/Mn2+ dependent 1G)
- PRKD3 (protein kinase D3)
- PTEN (phosphatase and tensin homolog)
- RAB12 (RAB12, member RAS oncogene family)
- RAB14 (RAB14, member RAS oncogene family)
- RAB29 (RAB29, member RAS oncogene family)
- RABGAP1L (RAB GTPase activating protein 1 like)
- RNF19A (ring finger protein 19A, RBR E3 ubiquitin protein ligase)
- RSL1D1 (ribosomal L1 domain containing 1)
- SETD7 (SET domain containing 7, histone lysine methyltransferase)
- SNX2 (sorting nexin 2)
- SON (SON DNA and RNA binding protein)
- SYNCRIP (synaptotagmin binding cytoplasmic RNA interacting protein)
- TAB2 (TGF-beta activated kinase 1 (MAP3K7) binding protein 2)
- TCF12 (transcription factor 12)
- THOC7 (THO complex subunit 7)
- TRERF1 (transcriptional regulating factor 1)
- TRIP11 (thyroid hormone receptor interactor 11)
- TSC1 (TSC complex subunit 1)
- TSLIG3B (tRNA splicing ligase complex subunit 3B)
- USO1 (USO1 vesicle transport factor)
- WASL (WASP like actin nucleation promoting factor)
- ZNF431 (zinc finger protein 431)
- ZNF549 (zinc finger protein 549)
- ZNF708 (zinc finger protein 708)
